# negative regulation of phosphate metabolic process

Organism: Homo sapiens
Source: Harmonizome dataset GO Biological Process Annotations 2025
Set type: biological process
Association: gene-biological process associations from curated gene annotations
Measurement: association by literature curation

Any process that stops, prevents, or reduces the frequency, rate or extent of the chemical reactions and pathways involving phosphates. (Gene Ontology, GO_0045936)

Genes (21):
AMDHD2, ANKLE2, CDA, CDKN1B, CDKN1C, CDKN2A, CDKN2B, CDKN2C, CDKN2D, CDPF1, DYNLL1, GSK3A, INHA, INHBA, INPP5K, NHLRC1, PGK1, PLEK, PRKRIP1, SIRT1, STAP1

Link: http://amigo.geneontology.org/amigo/term/GO:0045936
